Set: embryonic lethality
Species: Mus musculus (genes given as human orthologs)
Database: Harmonizome dataset MPO Gene-Phenotype Associations
Description: death of an animal within the embryonic period prior to organogenesis (Mus: prior to E14) (Mammalian Phenotype Ontology, MP_0008762)
Link: http://www.informatics.jax.org/searches/Phat.cgi?id=MP:0008762
Set type: phenotype
Association: gene-phenotype associations from phenotyping studies of knockout mice
Measurement: association by various assays depending on phenotype

Genes (1374):
OPTN, FANCL, MTA2, RGS4, ALG5, PLK4, SCRIB, FBXO5, RIF1, EIF3M, MTHFD1L, SHOC2, RPA1, UPF2, MED1, CYFIP1, CKAP5, BMP5, WASHC1, CDK8, WNT3A, BRCA1, MTHFS, SOS1, DLX3,
ALDH1A2, GNA13, EOMES, ELL, TAF7, SP1, PES1, BUB3, BCL2L11, IKBKG, IL11RA, GCLC, TET1, SIRT1, CASP8AP2, MED24, MYH6, PLCB3, UNC5B, GAK, FGF4, PFKFB3, WDR48, ACACA, CDC25A,
STIP1, HEG1, XPA, VEZT, RBM19, TRIM33, RBL2, MEF2C, MAP4K4, TMSB4X, PIP5K1C, SLC40A1, HNRNPC, ACVRL1, COL5A1, HCN4, BARX1, AXIN1, RIGI, UPF1, KAT5, CSK, ARAP3, PAX3, PPRC1,
SOX18, ZNF830, CDX2, RPL38, CDK7, RAD51D, ISL1, CUL4B, POP4, NCAPH, TLX2, MAPK8IP1, REST, MYH9, PDGFA, GABRG2, RAB23, PDPK1, NHP2, RAC1, TIE1, IKBKB, SLC3A2, NASP, LMO2,
ELAVL1, CHKA, UBE2Q1, ENDOG, FGFR1, PSMC4, SLC34A2, TPM1, OTULIN, F10, CENPU, SLC2A1, ZIC2, CAMLG, DUSP9, CCDC134, TDG, POR, WDR1, NDUFS3, RAPGEF2, ZNF24, PTBP1, RDH10, MTOR,
TAF4, ARPC4, TRAIP, PKD2, ADM, ERBB4, ALG13, VHL, BMP2, TLE3, PNP, ZPR1, MCM5, SCN5A, ITGA4, LRP6, ERF, PIK3CB, FENDRR, PPP2CA, NDUFA5, METAP2, TADA3, MEN1, CDK2AP1,
ECT2, TMED10, OVOL2, PEG10, SMAD4, VCAN, ZEB2, APLP2, IFT54, SSBP1, POLG, MRE11, PRKRA, FOXA2, ODC1, MED21, COL1A1, MTRF1L, CCNK, DSC3, XRCC2, DICER1, NDUFAF7, COX17, NDEL1,
KMT2B, NES, RIC8A, ASF1A, RHEB, CBX1, NUP133, RAD9A, IFT122, TFAM, TPM3, RAP1A, SOX9, TCF7L2, OGDH, RANGAP1, RNF2, ARID3B, MAPK14, MTBP, KDR, PHOX2B, SMC3, FBXW8, GRK2,
CRIPTO, TXN, RMRP, SURF1, MTERF4, USP16, GGA2, ZFP36L1, TRA2B, CYCS, RTEL1, NLE1, ATP2C1, GMNN, KCTD10, HNRNPL, PCYT2, CPAP, HAND1, DLL4, DHX36, RSPO3, WDR77, VAV1, IFT38,
DHX29, MED23, IL6ST, EXTL3, AKIRIN2, DNMT3B, MNAT1, POLR3F, NUP85, CTCF, RLIM, KIFAP3, IFT52, GJC1, SALL1, FZR1, EPHB4, FOXP4, FAM20B, PHACTR4, BCOR, BRK1, CENPA, SMYD1, PHGDH,
AURKB, DRAP1, AMD1, DDB1, OXSR1, CERT1, BPTF, HSP90AB1, DLD, PTEN, RAD9B, HES1, TNNT2, IHH, BMP4, STRAP, IMPDH2, C1GALT1C1, BRCA2, VCL, PGM3, DNAJC24, PPHLN1, FLT1, RAB5C,
PDHA1, SMAD2, PITRM1, CCM2, NR4A3, UHRF1, RCOR1, DCTN5, TBX3, INTU, PCYT1A, TRPM6, UGDH, COPS6, KMT2C, ZNF281, NCAPH2, DDAH1, RUNX1, DMAP1, PI4KA, AATF, PATZ1, DNAJC17, COPS5,
DPAGT1, SUDS3, DNMT1, PARVA, ZFAT, SENP2, NR2C2, HDAC1, NUP214, PTPMT1, FASN, CENPC, SLC39A4, KCNA1, AFDN, E2F3, HAS2, POGLUT1, ATAD3A, BLM, LAMC1, TAB2, CCNA2, ZBTB17, S1PR4,
LCMT1, RINT1, FOXF1, KPNB1, UROD, TBX20, VPS26A, RBM15, MTAP, ERCC1, WTAP, CCNF, PTPN12, RACGAP1, VPS13D, BIRC5, KNL1, DYNC2H1, CNOT3, SUPV3L1, COQ7, CTDNEP1, MIR205, ELF3, LEFTY1,
CCN3, ATOH8, ALAS1, DCTN1, NUP62, CDK1, PRPF3, ERCC2, PIK3C3, KLF2, SS18, FN1, NCDN, TH, VCP, HSPG2, ADAM10, MTERF3, NCOA6, PITPNB, THBD, ENPP2, SSRP1, HAUS3, COMMD1,
VIRMA, TRIM71, LIN9, RTN4, CRB2, SYF2, FLRT2, ARC, DYNC2LI1, ANKRD11, SLC20A1, PPP2R1A, ATRX, KLHL21, ZFX, HDAC2, HUS1, SALL4, VPS72, YBX1, GBF1, PARG, POMT2, TBC1D14, ATM,
LBX1, MBD4, NSD1, BICRAL, NOC3L, MST1R, NSRP1, TRPM7, NCKAP1, C1QBP, NOTCH1, MAPK1, NSDHL, SMN1, PFN1, PRMT5, SERPIND1, USE1, PHB1, CDC7, EXT1, CAPN5, OTX2, MECOM, SMG6,
TARDBP, ATP7A, GNPNAT1, MDFI, CDH2, EPCAM, EXOC4, AP1G1, BBS4, CLNS1A, RBBP6, SMO, PPP1R8, CHORDC1, VPS33B, UBA3, RAPGEF1, GLMN, SEH1L, LHX1, MAX, TSHZ2, ARID4B, NELFB, BRD8,
POLE, THAP11, PFAS, PTPRB, BRPF3, SRSF7, SKIL, SOX2, SNAP23, GATA1, HK2, GCM2, KLF1, MDN1, RFX3, SLC5A6, DZIP3, PAN2, OSR1, SLC31A1, RYR2, INPP5E, LIFR, ESRRB, KIF3B,
EGFR, RGPD1, TYR, JPH2, MED12, CALCR, ZFPM2, GFM1, PAXIP1, MTTP, ARPC2, RFK, SDHC, SF1, FURIN, FHOD3, DAP3, RPL24, MKS1, WASF2, RAD50, BRD1, THOC5, PMPCB, CHCHD3,
TMEM100, ACVR2A, PARD3, DAD1, PTPN11, ARMH3, TAL1, ENG, ERCC3, HGS, TULP3, GTF3C1, GTF2A1, NDUFA13, ARFGEF2, USP7, UROS, CDH5, COPS2, FRYL, MFN1, SF3B1, PPARD, ELF5, SMAD1,
SUPT7L, NUSAP1, STIL, TEAD4, ATR, PKNOX1, NOA1, POFUT1, SRSF3, NEK7, MTCH2, ZNF148, ITGB1, CUL3, EPOR, PMM2, BECN1, PDIA3, EHMT1, GTF3C5, XRCC1, RPN2, ZFR, GNE, KLF6,
FLII, PINX1, ANAPC2, PRDM1, PLCG1, KIF1B, ATPAF2, GAB1, CIAO3, CRKL, SDHD, LSM11, AHCTF1, GJB3, RNF31, MAP2K4, ATP6V0C, RPSA, ABCB10, TEK, UBR5, RASIP1, CYP17A1, PRPF19, WDR55,
EFNB2, SCO1, MLLT1, MYOCD, FARSA, HSD17B2, YWHAQ, RICTOR, TENM4, NF1, B3GNT5, FLCN, GINS4, HDHD2, CHD7, MESP2, DIAPH3, TOP3A, HSBP1, SULF2, TTN, SNF8, REV3L, SMARCA4, SERPINB5,
SEPTIN9, SEC63, BIRC6, ADAMTS9, RB1, HSPA5, INSM1, AGO2, SRRT, NAT10, DBH, MPI, TBX5, MTHFD1, AP2M1, XBP1, APOB, UBR3, NR2F2, DDX20, PDPN, ZMIZ1, ETV2, WDR35, TRIP12,
GLUL, PRKD1, AKAP13, S1PR1, SETD1B, ESCO2, HNF1B, GGN, LAMB1, KMT2A, GCK, SKIC2, JAG1, TFDP1, CNOT9, MYC, CSE1L, RASA1, FADD, SRSF1, PCNA, SRF, RRN3, ERBB3, EPAS1,
WLS, FECH, ANGPT1, MIS18A, CASP8, SLC30A1, CDC42, JARID2, ETV6, NDUFV2, SNRNP200, NDUFB8, KRIT1, AEBP2, CIAPIN1, DROSHA, AXIN2, MCM9, UGCG, RYBP, NF2, CDCA8, CCT3, TPT1, STAT3,
B9D2, ARNT, GATA4, PLA2G3, CAPNS1, CCNB1, GEMIN2, PTPRJ, CTNNB1, PFDN2, QKI, GATA6, ITGB8, PNN, TELO2, JAK2, DMBT1, PDSS2, PTCH1, BUB1, RTTN, TRUB2, PAX6, CBFB, CABIN1,
UBA2, STK11, HSD17B12, TBX2, BBS1, PLK1, NUMA1, MAPK7, RTF1, HYOU1, DTL, SERPINH1, ETV5, HMGCL, ENO1, MAP2K5, LIMS1, GRIP1, POLR1E, ASH2L, HNRNPU, ICMT, VPS35, ARF4, BAP1,
SPTAN1, TRIM28, MIB1, GATA2, HIRA, TFPI, RNASEH2C, PDGFRA, LEMD3, FKBP8, DPH3, SLC27A4, KIF16B, STX4, ERBB2, BMPR1A, BUB1B, TERF2, UNC45B, CSNK2A1, ALPG, PROCR, FOXQ1, BMPR2, LDB1,
CHEK1, CDC20, TBXT, NCF4, MET, PRICKLE1, MIXL1, INCENP, MAD2L1, SRSF2, G2E3, POU2F1, WDR83, WDR3, PTPN23, FGF8, NOTCH2, FOXD3, CENPE, RNF7, SECISBP2, C1GALT1, ABCE1, HIC1, RELA,
TOP1, IPMK, SNAI1, CDK11A, EIF6, VPS54, NFYA, PKM, STIM1, PCSK1, XIAP, MBD3, ALAS2, NRDE2, NAMPT, MYCN, HDAC7, GLRX3, LTBP2, NPLOC4, RGS14, PPP1R10, WNT7B, KAT7, SREBF1,
PRKAR1A, BMP10, SOX10, TACC3, SMARCA5, ETS2, NKX2-5, MEIS1, DNA2, WEE1, CRIPT, NPR2, LRP1, SCO2, MBTPS1, SLC19A1, TSC1, KRAS, USP8, NRG1, ZNF394, EXT2, POLR1B, SPINT2, SMAD5,
CDC6, EGLN1, ECE1, SP2, P4HA1, KMT2D, GTF2IRD1, NANOG, BARD1, PPM1B, IPPK, TNPO3, VEGFA, DISP1, MRC1, SUPT3H, CUBN, BRD4, DONSON, COL3A1, FH, DCAF1, ECSIT, DARS2, SNX13,
MACF1, MCM3AP, TGFBR2, LSM10, F5, CXXC1, CSNK1A1, PKD1, FXN, SHOX2, SEMA5A, TWIST1, LFNG, PPP1R12A, HAND2, FOXC2, TAF8, POLG2, CHRD, PEG3, STXBP3, ACTL6A, FKRP, WNT3, FOXI3,
MTR, CFLAR, KIAA0586, EARS2, APH1A, TCF7L1, ACTR3, CPSF3, SOX7, HNF4A, RNASEH1, ADGRG6, PRKCSH, PON3, TGIF1, ADAR, TXNRD1, SIN3A, TP63, AURKA, TP53, TRO, ERG, GATAD2A, ACTB,
DYNLRB1, PPARG, UBR4, PIK3R4, TRIOBP, HOPX, RBX1, MAP1B, MFN2, TWNK, COPS3, AIFM1, RERE, COQ4, ASIP, IFT172, PAFAH1B1, CDAN1, TBX4, DHCR7, MDM2, GDF3, STAG1, RAF1, CDC73,
PIK3CA, ILK, RHBDF1, KIT, NUP155, SUFU, KIF3A, CREBBP, F3, MDM4, NUMB, FGFR2, ZNF48, EIF4G2, RAD17, ARPC3, HINFP, FERMT2, BCAR1, UBA5, FKTN, IFT88, KAT14, LAMTOR2, ODF2,
RPTOR, GJB2, PSMD4, ACVR1B, ITGA5, IFT57, TEAD1, TRAF2, NRF1, EFEMP2, TSFM, AP1M1, IPO9, ASAH1, LRPPRC, TIMM23, ANKRD17, SAP130, TANC2, C2CD3, UBE2N, CHD8, RPL27A, EZH2, DHX9,
AFF4, RAD51C, GFUS, BRAF, EP300, NPM1, RNF111, PHF5A, KIF11, FOXH1, PRDM6, SOCS3, MYBBP1A, MAD2L2, MAGOH, CTNNA1, FLI1, LEFTY2, AMBRA1, DNAJA3, SLC2A3, TJP2, GNL3, PITX1, RAE1,
DDX21, PRPF31, NMT1, CDH1, TSIX, UBC, CC2D2A, FBXL5, EIF2B2, TBP, KDM1A, PORCN, DZIP1, FNTB, GATC, OPA1, KCNH2, VDAC1, TAF6, F2, HMGN1, PCSK5, RBPJ, SOX17, BYSL,
MCM10, KITLG, RAD51B, MYBL2, TMEM14C, CCNT2, LDHA, CHM, NCAPG2, ANGPTL6, SPOUT1, DIDO1, B4GALT5, TBX6, BRAP, TFAP2C, LIG3, DYNC1I2, DERL1, TSC2, DNAJB6, FAF1, POU5F1, SEL1L, VCAM1,
CUL1, KDM8, GATA3, FLVCR1, EMG1, MLST8, WDR19, HMGCR, DAB2, RFX1, GINS1, GABPB1, THOC1, PRC1, ELP1, SMCHD1, CPT1B, ACVR1, GAPDH, PRMT1, SAFB, ZNF335, CITED2, PELO, UBP1,
RAI1, SMARCC1, E4F1, KRT8, DDX11, LATS2, VPS53, MESP1, F2R, MED22, MAF, GPR161, ARRDC3, PDXK, POFUT2, PPP3R1, ZNF274, SLC25A19, CIMAP3, HEMK2, SSB, LTN1, SPINT1, H2AZ1, GLI3,
GSS, FBXW7, DYRK1A, COP1, ZFP42, AIP, USP22, XAB2, MCM4, XIST, CHAF1A, KIF22, FRS2, GET3, POT1, DLC1, HHEX, TNRC6A, PSMG1, TFRC, NACA, GRHL2, DAXX, DNM1L, GPR107,
FDFT1, MSMO1, HDAC3, TRPC4AP, RECK, DNM2, FOXP2, PSEN1, TINF2, MGAT1, PALB2, GUCY1B1, MYL7, CXADR, KAT2A, PLRG1, DSG2, NRP1, HTT, EDC4, PSMD7, CNBP, KIF5B, ACLY, TKT,
CAPN2, NR5A2, JUN, TMED2, ERC1, TERF2IP, CHMP4B, RPS19, LSM4, ZFPM1, B3GALNT1, LAMA1, PAK4, TPI1, UBA6, CTTN, L3MBTL2, FGF16, FLRT3, CDC45, NFE2L1, NRBP1, TP53BP2, TUBG1, CDS2,
ABI1, MAP2K1, ELOA, POMT1, BSG, HLA-DOA, AMOT, COL4A1, GPX4, NR6A1, DBI, SLC25A37, MB, YY1, TERF1, SMARCB1, PRKCI, CACNB2, EHMT2, SHC1, SETD2, ROCK1, CLP1, CCN1, FYN,
VPS41, NCSTN, SRD5A3, MCL1, SBDS, SHH, RBMS1, COMMD10, PSMC3, FBL, LRP1B, WDR36, EBP, SLX4, GABPA, TPX2, DPY30, GCM1, SSBP3, COX15, TRRAP, PKP2, FTH1, BRD2, LIAS,
ZIC3, SLC8A1, AMN, EIF2S2, CPT1A, INPP5K, TXNRD2, BMP8B, EPB41L5, KIF20B, ANXA7, TMOD1, SQLE, CHMP5, HTR2B, MASTL, NBN, GPI, KMT5A, JUP, RAD51, ARID3A, PLOD3, HSP90B1, ITGA7,
DPH1, PPP4C, SUZ12, PHB2, TTBK2, KIDINS220, WASL, FOSL1, RPAP2, KAT8, INTS2, PNPLA6, DLL1, PIKFYVE, TLN1, MAP2K7, RMI1, NODAL, TSG101, USP5, WT1, ADNP, EEF1E1, ERN1, G6PD,
TXN2, FLNB, TTYH1, TOPBP1, PNO1, POLD1, KDM6A, WNT11, CSNK2B, FOXO1, HUWE1, FEN1, PTK2, TAF10, ASCL2, PDCD2, VPS52, MAP3K7, MSGN1, INTS6, HOXA13, CCDC174, TIMELESS, RNASEH2B, TGS1,
ESPL1, PDCD10, ATP5F1A, EP400, FGL2, GTF2I, TAX1BP1, HIF1A, HSD17B7, FLT4, RARS1, MECR, SETDB1, CCDC137, UFL1, IFT140, LAMTOR1, COPG1, ILF2, UBE2I, RAD54L2, NIP7, PNPT1, ITGAV, SMG1,
DSP, BTF3, VPS51, CEP41, SEC24D, MAP3K3, CAPZB, APC, GADD45GIP1, KLF5, RALGAPB, ARID1A, DAG1, DDX5, SETD1A, PISD, YAP1, S100A8, FOLR1, BAG1, HSPD1, WNK1, GLE1, TGFBR1, APEX1,
A1CF, DGCR8, DOT1L, INTS1, PITX2, USO1, PXN, FBN1, GRB2, TMEM107, PHF13, RBBP8, TGFB1, PLPP3, RECQL4, ARL13B, MYL1, SF3A1, ACD, SYMPK, IMPA1, MYO18B, DYNC1H1, EVX1
